Organism: Homo sapiens
Source: Enrichr library Rummagene transcription factors
Set type: gene sets mined from supplementary tables of open-access papers
Resource: https://rummagene.com/

Genes (92):
NOTCH2, NRXN3, LRRC74A, RAD51C, SKA2, AMPD1, NKX2-3, SYCP1, SLC22A15, CASQ2, TEX14, TRIM37, TSHB, MON1B, DENND2C, NPEPL1, TSPAN2, PTPN1, SNX6, KCNH6, NCOA3, ZNF217, PECAM1, PREX1, CTCFL,
APPBP2, CHCT1, DOK5, PTPRT, ABTB3, MAB21L3, BMP7, SLC25A24, FOXA2, RAB22A, NLE1, GABPB2, VMP1, ZBP1, PARD6B, PRMT6, PCK1, WDR72, CDC27, BCAS2, RHOF, INTS2, PPFIA4, NTNG1, SEC22B,
EYA2, CYP24A1, HIPK1, BCAS1, ZMYND8, PPM1E, ARFGEF2, USP32, NHLH2, FRMD6, CACNA1E, BCAS3, HOXB3, PFDN4, DCLRE1B, SYT6, CCDC177, RIPOR3, USP6, TRIM33, TBX2, MED13, SPG7, SIKE1, ADCY9,
TDP1, RAB13, PPM1D, HEATR6, PDE4DIP, TBX4, RPS6KB1, TUBD1, ATP9A, PMEPA1, BRIP1, STX16, CA4, AP4E1, SULF2, PTPN22, VAPB

Set: PMC3500769-srep00875-s3.xls-XBP1-Time 4 XBP1
Study: PMC3500769
